Transcription factor: NFKB2 (nuclear factor kappa B subunit 2)
Species: Homo sapiens
Database: DoRothEA
Confidence scale: A (highest, curated) to E (lowest, predicted from motifs or co-expression)

Confidence B, negative mode of regulation (12):
BCL2 BCL2L1 BCL3 CD44 CD58 IL2RA IL6 NEURL3 RARA TNFAIP3 TNIP1 TRAF1

Confidence B, positive mode of regulation (6):
- CCL21 (C-C motif chemokine ligand 21)
- CCND2 (cyclin D2)
- CDK6 (cyclin dependent kinase 6)
- CXCL8 (C-X-C motif chemokine ligand 8)
- SELP (selectin P)
- SND1 (staphylococcal nuclease and tudor domain containing 1)
